ANO1
Homo sapiens, miEAA, miRTarBase mature

microRNAs (3):
- hsa-miR-335-5p
- hsa-miR-381-3p
- hsa-miR-124-3p
